Thymidylate synthase messenger RNA (TYMS mRNA)
Therapeutic Target Database, successful target

Gene: TYMS
Synonyms: TSase (mRNA); TS (mRNA); OK/SW-cl.29 (mRNA)
Class: mRNA target
EC number: EC 2.1.1.45
Function: Contributes to the de novo mitochondrial thymidylate biosynthesis pathway.

Drugs by highest clinical status
Approved: Fluorouracil
Investigative: TS antisense + raltitrexed
